Organism: Mus musculus
Source: Alliance of Genome Resources curated wild-type expression
Aspect: anatomical structure

Genes expressed here (42):
- Epha3 (Eph receptor A3): (TS27, immunohistochemistry) PMID:15892098; (TS26, immunohistochemistry) PMID:15892098
- L1cam (L1 cell adhesion molecule): (TS26, immunohistochemistry) PMID:15892098; (TS26, immunohistochemistry) PMID:22923088; 1 more
- Gpr19 (G protein-coupled receptor 19): (TS28, knock-in reporter)
- Cacng4 (calcium channel, voltage-dependent, gamma subunit 4): (TS28, knock-in reporter)
- Sema4f (sema domain, immunoglobulin domain (Ig), TM domain, and short cytoplasmic domain): (TS27, immunohistochemistry) PMID:21945643
- Chl1 (cell adhesion molecule L1-like): (TS26, immunohistochemistry) PMID:29099309; (TS27, immunohistochemistry) PMID:29099309
- Cntn2 (contactin 2): (TS27, immunohistochemistry) PMID:8947026; (TS27, immunohistochemistry) PMID:8089271; 2 more
- Nrcam (neuronal cell adhesion molecule): (TS25, immunohistochemistry) PMID:30766872
- Zeb2 (zinc finger E-box binding homeobox 2): (TS28, RNA in situ) PMID:15006694
- Lpar1 (lysophosphatidic acid receptor 1): (TS28, RNA in situ) PMID:9717712
- Crh (corticotropin releasing hormone): (TS28, knock-in reporter) PMID:37599997; (TS28, RNA in situ) PMID:37599997
- Scgn (secretagogin, EF-hand calcium binding protein): (TS27, immunohistochemistry) PMID:20529129
- Cntn5 (contactin 5): (TS28, immunohistochemistry) PMID:28346043
- Sox8 (SRY (sex determining region Y)-box 8): (TS28, knock-in reporter) PMID:11564878
- Gad1 (glutamate decarboxylase 1): (TS28, knock-in reporter) PMID:20529129
- Atxn3 (ataxin 3): (TS28, immunohistochemistry) PMID:15233999
- Gap43 (growth associated protein 43): (TS25, immunohistochemistry) PMID:22349628; (TS27, immunohistochemistry) PMID:11756507
- Calb1 (calbindin 1): (TS25, immunohistochemistry) PMID:16691566
- Opalin (oligodendrocytic myelin paranodal and inner loop protein): (TS28, immunohistochemistry) PMID:18490449; (TS28, RNA in situ) PMID:18490449
- Ptpro (protein tyrosine phosphatase receptor type O): (TS28, knock-in reporter)
- Efnb1 (ephrin B1): (TS27, immunohistochemistry) PMID:8689685
- Pak1 (p21 (RAC1) activated kinase 1): (TS26, immunohistochemistry) PMID:12950086
- Plp1 (proteolipid protein (myelin) 1): (TS28, RNA in situ) PMID:9717712
- Sema5a (sema domain, seven thrombospondin repeats (type 1 and type 1-like), transmembrane domain (TM) and short cytoplasmic domain, (semaphorin) 5A): (TS28, knock-in reporter)
- B3gat1 (beta-1,3-glucuronyltransferase 1): (TS28, immunohistochemistry) PMID:19892785
- Axl (AXL receptor tyrosine kinase): (TS28, knock-in reporter)
- Nefm (neurofilament, medium polypeptide): (TS27, immunohistochemistry) PMID:16691566; (TS27, immunohistochemistry) PMID:17524391
- Epha4 (Eph receptor A4): (TS25, immunohistochemistry) PMID:14516691
- Gabbr1 (gamma-aminobutyric acid type B receptor subunit 1): (TS28, knock-in reporter)
- Slc12a2 (solute carrier family 12, member 2): (TS28, RNA in situ) PMID:11287208
- Fezf2 (Fez family zinc finger 2): (TS27, knock-in reporter) PMID:23818142
- Gabra4 (gamma-aminobutyric acid type A receptor subunit alpha 4): (TS28, knock-in reporter)
- Epha5 (Eph receptor A5): (TS28, knock-in reporter) PMID:19326470
- Slc29a4 (solute carrier family 29 (nucleoside transporters), member 4): (TS28, immunohistochemistry) PMID:17408864
- Slc6a9 (solute carrier family 6 (neurotransmitter transporter, glycine), member 9): (TS28, knock-in reporter)
- Capn5 (calpain 5): (TS28, knock-in reporter)
- Slc30a3 (solute carrier family 30 (zinc transporter), member 3): (TS27, RNA in situ) PMID:12401442
- Grik5 (glutamate receptor, ionotropic, kainate 5 (gamma 2)): (TS28, knock-in reporter)
- Adamts4 (ADAM metallopeptidase with thrombospondin type 1 motif 4): (TS28, knock-in reporter)
- Mbp (myelin basic protein): (TS28, immunohistochemistry) PMID:27680501; (TS28, immunohistochemistry) PMID:18490449
- Ctnna2 (catenin alpha 2): (TS25, RNA in situ) PMID:16691566; (TS25, immunohistochemistry) PMID:16691566
- Rtl1 (retrotransposon Gaglike 1): (TS27, immunohistochemistry) PMID:33484574

Structure: anterior commissure
Identifier: EMAPA:19038
Parent terms: part of diencephalon
Child terms with annotated genes: anterior commissure anterior part (1); anterior commissure posterior part (1)
